# Charlevoix-Saguenay spastic ataxia

Organism: Homo sapiens
Source: Rat Genome Database disease ontology annotations
Evidence codes: EXP inferred from experiment; IAGP association of genotype and phenotype; ISS sequence or structural similarity

An autosomal recessive cerebellar ataxia that is characterized by early onset of cerebellar ataxia, pyramidal tract signs and peripheral neuropathy, has material basis in homozygous or compound heterozygous mutation in the gene encoding the sacsin protein on chromosome 13q12.

Genes annotated directly (3):
- SACS (sacsin molecular chaperone): EXP from CTD; IAGP from ClinVar; IAGP from OMIM; 46 more
- ANKFY1 (ankyrin repeat and FYVE domain containing 1): ISS from MouseDO
- TGFBR1 (transforming growth factor beta receptor 1): IAGP from ClinVar PMID:25326637

Identifier: DOID:0050946
Synonyms: ARSACS; autosomal recessive spastic ataxia of Charlevoix-Saguenay; SACS; SACS-RELATED CONDITION; spastic ataxia 6, autosomal recessive; spastic ataxia, Charlevoix-Saguenay type
Parent terms: is a autosomal recessive cerebellar ataxia; is a spastic ataxia
